Organism: Drosophila melanogaster
Source: Gene Ontology annotations
Aspect: molecular function
Evidence codes: IBA biological aspect of ancestor; IDA direct assay; IEA electronic annotation; ISS sequence or structural similarity

Genes annotated directly (1):
- CG5339 (uncharacterized protein): enables, IDA PMID:40451431; IEA; ISS; IBA

GO term: protein-L-histidine N-pros-methyltransferase activity
Catalysis of the reaction: L-histidyl-[protein] + S-adenosyl-L-methionine = N(pros)-methyl-L-histidyl-[protein] + S-adenosyl-L-homocysteine.
Identifier: GO:0106370
Parent terms: is a N-methyltransferase activity; is a protein methyltransferase activity; is a S-adenosylmethionine-dependent methyltransferase activity
